Metabolism of ingested SeMet, Sec, MeSec into H2Se
Homo sapiens, Harmonizome dataset Reactome Pathways 2024

Link: https://reactome.org/PathwayBrowser/#/R-HSA-2408508
Set type: pathway
Association: protein-pathway associations from curated pathways
Measurement: association by literature curation

Genes (8):
- AHCY (adenosylhomocysteinase)
- CBS (cystathionine beta-synthase)
- CTH (cystathionine gamma-lyase)
- GNMT (glycine N-methyltransferase)
- HNMT (histamine N-methyltransferase)
- MAT1A (methionine adenosyltransferase 1A)
- NNMT (nicotinamide N-methyltransferase)
- SCLY (selenocysteine lyase)
